Disease: spermatogenic failure 60
Species: Mus musculus
Database: Alliance of Genome Resources disease annotations
Description: A spermatogenic failure that is characterized by male infertility due to nonobstructive azoospermia that has material basis in homozygous or compound heterozygous mutation in the TERB1 gene on chromosome 16q22.1.
Identifier: DOID:0112355
Synonyms: SPGF 60; SPGF60
Parent terms: is a autosomal recessive disease; is a spermatogenic failure; is a azoospermia
Evidence codes: IEA electronic annotation

Associated genes (1):
- Terb1 (telomere repeat binding bouquet formation protein 1): implicated via orthology, IEA based on TERB1 (Hsa)
